GO term: telomere tethering at nuclear periphery
Species: Homo sapiens
Database: Gene Ontology annotations
Description: The process in which a telomere is maintained in a specific location at the nuclear periphery.
Identifier: GO:0034398
Parent terms: is a telomere localization
Child terms with annotated genes: meiotic telomere tethering at nuclear periphery (5)
Aspect: biological process
Evidence codes: IBA biological aspect of ancestor

Genes annotated directly (2):
- NUP160 (nucleoporin 160): involved in, IBA
- NUP98 (nucleoporin 98 and 96 precursor): involved in, IBA

Further genes annotated to more specific terms (5):
FBXO47, MAJIN, SUN1, TERB1, TERB2
